autosomal dominant nonsyndromic deafness 4B
Xenopus tropicalis, Alliance of Genome Resources disease annotations

An autosomal dominant nonsyndromic deafness that has material basis in mutation in the CEACAM16 gene on chromosome 19q13.

Identifier: DOID:0110574
Synonyms: autosomal dominant deafness 4B; autosomal dominant nonsyndromic hearing loss 4B; DFNA4B
Parent terms: is a autosomal dominant nonsyndromic deafness
Evidence codes: IEA electronic annotation

Associated genes (1):
- ceacam8l (carcinoembryonic antigen-related cell adhesion molecule 8-like): implicated via orthology, IEA based on CEACAM16 (Hsa)
